Organism: Homo sapiens
Source: Enrichr library Orphanet Augmented 2021
Set type: genes associated with a disease
Resource: http://www.orphadata.org/

Genes (101):
- A2M (alpha-2-macroglobulin)
- AADAC (arylacetamide deacetylase)
- ABCB11 (ATP binding cassette subfamily B member 11)
- ACSM5 (acyl-CoA synthetase medium chain family member 5)
- ADGRF5 (adhesion G protein-coupled receptor F5)
- ADH1A (alcohol dehydrogenase 1A (class I), alpha polypeptide)
- ADH1B (alcohol dehydrogenase 1B (class I), beta polypeptide)
- ADH1C (alcohol dehydrogenase 1C (class I), gamma polypeptide)
- ADH6 (alcohol dehydrogenase 6 (class V))
- AGT (angiotensinogen)
- AKR1C1 (aldo-keto reductase family 1 member C1)
- AKR1C2 (aldo-keto reductase family 1 member C2)
- ALB (albumin)
- ALDH1A1 (aldehyde dehydrogenase 1 family member A1)
- ALDH1L1 (aldehyde dehydrogenase 1 family member L1)
- APOB (apolipoprotein B)
- AQP7 (aquaporin 7)
- AZGP1 (alpha-2-glycoprotein 1, zinc-binding)
- BBOX1 (gamma-butyrobetaine hydroxylase 1)
- C11orf97 (chromosome 11 open reading frame 97)
- C1S (complement C1s)
- C2 (complement C2)
- C3 (complement C3)
- C4A (complement C4A (Chido/Rodgers blood group))
- C4B (complement C4B (Chido/Rodgers blood group))
- C4BPA (complement component 4 binding protein alpha)
- C6 (complement C6)
- C8A (complement C8 alpha chain)
- C8B (complement C8 beta chain)
- CFB (complement factor B)
- CFH (complement factor H)
- CFI (complement factor I)
- CFTR (CF transmembrane conductance regulator)
- CHST9 (carbohydrate sulfotransferase 9)
- CP (ceruloplasmin)
- CX3CL1 (C-X3-C motif chemokine ligand 1)
- CYP2A6 (cytochrome P450 family 2 subfamily A member 6)
- CYP2C18 (cytochrome P450 family 2 subfamily C member 18)
- CYP2C9 (cytochrome P450 family 2 subfamily C member 9)
- CYP3A7 (cytochrome P450 family 3 subfamily A member 7)
- CYP4F11 (cytochrome P450 family 4 subfamily F member 11)
- CYP4F12 (cytochrome P450 family 4 subfamily F member 12)
- CYP4X1 (cytochrome P450 family 4 subfamily X member 1)
- DEFB1 (defensin beta 1)
- ECM2 (extracellular matrix protein 2)
- F11 (coagulation factor XI)
- FETUB (fetuin B)
- FGA (fibrinogen alpha chain)
- FGB (fibrinogen beta chain)
- FGG (fibrinogen gamma chain)
- FGL1 (fibrinogen like 1)
- FMO2 (flavin containing dimethylaniline monoxygenase 2)
- FMO3 (flavin containing dimethylaniline monoxygenase 3)
- FMO5 (flavin containing dimethylaniline monoxygenase 5)
- FYB2 (FYN binding protein 2)
- GJB1 (gap junction protein beta 1)
- GPX2 (glutathione peroxidase 2)
- GSTA1 (glutathione S-transferase alpha 1)
- GSTA2 (glutathione S-transferase alpha 2)
- HABP2 (hyaluronan binding protein 2)
- HLF (HLF transcription factor, PAR bZIP family member)
- HPR (haptoglobin-related protein)
- IL33 (interleukin 33)
- ITIH2 (inter-alpha-trypsin inhibitor heavy chain 2)
- MAOB (monoamine oxidase B)
- MYH14 (myosin heavy chain 14)
- NDRG2 (NDRG family member 2)
- NR1H4 (nuclear receptor subfamily 1 group H member 4)
- OR2I1 (olfactory receptor family 2 subfamily I member 1 (gene/pseudogene))
- PALMD (palmdelphin)
- PCK1 (phosphoenolpyruvate carboxykinase 1)
- PIGR (polymeric immunoglobulin receptor)
- PON1 (paraoxonase 1)
- PON3 (paraoxonase 3)
- POU2AF3 (POU class 2 homeobox associating factor 3)
- PPARGC1A (PPARG coactivator 1 alpha)
- RARRES1 (retinoic acid receptor responder 1)
- RARRES2 (retinoic acid receptor responder 2)
- RBP4 (retinol binding protein 4)
- RGN (regucalcin)
- SAA2 (serum amyloid A2)
- SAA4 (serum amyloid A4, constitutive)
- SEC16B (SEC16 homolog B, endoplasmic reticulum export factor)
- SELENOP (selenoprotein P)
- SERPINA11 (serpin family A member 11)
- SERPINA3 (serpin family A member 3)
- SERPINA4 (serpin family A member 4)
- SERPINA5 (serpin family A member 5)
- SERPINA6 (serpin family A member 6)
- SERPINA7 (serpin family A member 7)
- SLC2A2 (solute carrier family 2 member 2)
- SLC34A2 (solute carrier family 34 member 2)
- SLCO2B1 (solute carrier organic anion transporter family member 2B1)
- SORBS2 (sorbin and SH3 domain containing 2)
- SPARCL1 (SPARC like 1)
- SRD5A2 (steroid 5 alpha-reductase 2)
- TCIM (transcriptional and immune response regulator)
- TF (transferrin)
- TSPAN8 (tetraspanin 8)
- UBD (ubiquitin like modifier D)
- UGT2B7 (UDP glucuronosyltransferase family 2 member B7)

Set: Aceruloplasminemia ORPHA:48818
